# increased bone trabecula number

Organism: Mus musculus
Source: Mouse Genome Informatics, Mammalian Phenotype annotations of single-gene genotypes

increased number of intersecting plates and spicules in cancellous bone which form a meshwork of intercommunicating spaces filled with blood vessels and marrow; in mature bone, the trabeculae are aligned in parallel with the lines of major compressive or tensile force

Genes whose perturbation gives this phenotype (54):
- Agtr2 (angiotensin II receptor, type 2): Agtr2<tm1Tin>/Y PMID:19004830
- Alpl (alkaline phosphatase, liver/bone/kidney): Alpl<tm2.1Jlm>/Alpl<+> PMID:25716980
- Apoe (apolipoprotein E): Apoe<tm1Unc>/Apoe<tm1Unc> PMID:15647822
- Cav1 (caveolin 1, caveolae protein): Cav1<tm1Mls>/Cav1<tm1Mls> PMID:17550335
- Cd68 (CD68 antigen): Cd68<tm1Xfen>/Cd68<tm1Xfen> PMID:21991369
- Cebpb (CCAAT/enhancer binding protein beta): Cebpb<tm1.1Acle>/Cebpb<tm1.1Acle> PMID:19440205
- Clcn7 (chloride channel, voltage-sensitive 7): Clcn7<tm1.1Teti>/Clcn7<+> PMID:24185277; Clcn7<tm1.1Mjec>/Clcn7<+> PMID:24185277; Clcn7<tm2.1Mjec>/Clcn7<tm2.1Mjec> PMID:27746321; 1 more
- Csf1 (colony stimulating factor 1 (macrophage)): Csf1<op>/Csf1<op> PMID:11756160; Csf1<tm1.2Sabw>/Csf1<tm1.2Sabw> PMID:21958845
- Ctsk (cathepsin K): Ctsk<tm1Mbs>/Ctsk<tm1Mbs> PMID:16753017
- Cxxc5 (CXXC finger 5): Cxxc5<tm1Kych>/Cxxc5<tm1Kych> PMID:25633194
- Dmp1 (dentin matrix protein 1): Dmp1<tm1Mis>/Dmp1<tm1Mis> PMID:21542006
- F2r (coagulation factor II thrombin receptor): F2r<tm1Ajc>/F2r<tm1Ajc> PMID:25460576
- Farp2 (FERM, RhoGEF and pleckstrin domain protein 2): Farp2<tm1Akum>/Farp2<tm1Akum> PMID:20702777
- Fos (Fos proto-oncogene, AP-1 transcription factor subunit): Fos<tm1Wag>/Fos<tm1Wag> PMID:1465144; Fos<tm5.1Wag>/Fos<tm5.1Wag> PMID:21119595
- Galnt3 (polypeptide N-acetylgalactosaminyltransferase 3): Galnt3<tcal>/Galnt3<tcal> PMID:22912827
- Gata1 (GATA binding protein 1): Gata1<tm2Sho>/Gata1<tm2Sho> PMID:12149188; Gata1<tm2Sho>/Y PMID:12149188
- Gulp1 (GULP, engulfment adaptor PTB domain containing 1): Gulp1<tm1.2Kimj>/Gulp1<tm1.2Kimj> PMID:36870066
- Hivep3 (human immunodeficiency virus type I enhancer binding protein 3): Hivep3<tm2Glm>/Hivep3<tm2Glm> PMID:23945236; Hivep3<tm1Glm>/Hivep3<tm2Glm> PMID:23945236; Hivep3<tm1Glm>/Hivep3<tm1Glm> PMID:23945236
- Ibsp (integrin binding sialoprotein): Ibsp<tm1Jeau>/Ibsp<tm1Jeau> PMID:18458111
- Idua (iduronidase, alpha-L): Idua<em1Btlr>/Idua<m1Btlr> PMID:33905568
- Inpp4b (inositol polyphosphate-4-phosphatase, type II): Inpp4b<tm1.1Jva>/Inpp4b<tm1.1Jva> PMID:21982707
- Jdp2 (Jun dimerization protein 2): Jdp2<tm1Aki>/Jdp2<tm1Aki> PMID:23200825
- Lgals3 (lectin, galactose binding, soluble 3): Lgals3<em1Vari>/Lgals3<em1Vari> PMID:36062328
- Lrp4 (low density lipoprotein receptor-related protein 4): Lrp4<tm1.1Pg>/Lrp4<tm1.1Pg> PMID:28477420
- Lrrk1 (leucine-rich repeat kinase 1): Lrrk1<tm1.1Smo>/Lrrk1<tm1.1Smo> PMID:23526378
- Mir185 (microRNA 185): Mir185<em1Smoc>/Mir185<em1Smoc> PMID:30787286
- Mir188 (microRNA 188): Mir188<em1Xhl>/Mir188<em1Xhl> PMID:25751060
- Nbr1 (NBR1, autophagy cargo receptor): Nbr1<tm1Whca>/Nbr1<tm1Whca> PMID:20616007
- Ncor2 (nuclear receptor co-repressor 2): Ncor2<tm1Rev>/Ncor2<tm1Rev> PMID:24191050
- Npffr2 (neuropeptide FF receptor 2): Npffr2<tm1.1Hhzg>/Npffr2<tm1.1Hhzg> PMID:30413707
- Pdia3 (protein disulfide isomerase associated 3): Pdia3<Gt(RST613)Byg>/Pdia3<+> PMID:20576531
- Phospho1 (phosphatase, orphan 1): Phospho1<m1Jlm>/Phospho1<m1Jlm> PMID:20684022
- Plekhm1 (pleckstrin homology and RUN domain containing M1): Plekhm1<tm1.2Hzhao>/Plekhm1<tm1.2Hzhao> PMID:27777970
- Ptpn2 (protein tyrosine phosphatase, non-receptor type 2): Ptpn2<tm1Mtr>/Ptpn2<tm1Mtr> PMID:22590589
- Ptpre (protein tyrosine phosphatase receptor type E): Ptpre<tm1Ael>/Ptpre<tm1Ael> PMID:14528021
- Rin3 (Ras and Rab interactor 3): Rin3<tm1.1(KOMP)Vlcg>/Rin3<tm1.1(KOMP)Vlcg> PMID:33725152
- Sbno2 (strawberry notch 2): Sbno2<tm1.1Aki>/Sbno2<tm1.1Aki> PMID:23980096
- Sfrp4 (secreted frizzled-related protein 4): Sfrp4<tm1Maki>/Sfrp4<tm1Maki> PMID:27117872
- Sh3bp2 (SH3-domain binding protein 2): Sh3bp2<tm1c(KOMP)Wtsi>/Sh3bp2<tm1c(KOMP)Wtsi> PMID:28287403
- Siglec15 (sialic acid binding Ig-like lectin 15): Siglec15<tm1Yohi>/Siglec15<tm1Yohi> PMID:23238125
- Slc5a1 (solute carrier family 5 (sodium/glucose cotransporter), member 1): Slc5a1<Gt(OST315271)Lex>/Slc5a1<Gt(OST315271)Lex> PMID:23149623
- Slc5a2 (solute carrier family 5 (sodium/glucose cotransporter), member 2): Slc5a2<tm1Lex>/Slc5a2<tm1Lex> PMID:23149623
- Snx10 (sorting nexin 10): Snx10<tm1a(EUCOMM)Raba>/Snx10<tm1a(EUCOMM)Raba> PMID:25811986; Snx10<em1Ael>/Snx10<em1Ael> PMID:32278070; Snx10<em2Ael>/Snx10<em2Ael> PMID:32278070
- Socs2 (suppressor of cytokine signaling 2): Socs2<tm1Vem>/Socs2<tm1Vem> PMID:18803233
- Sost (sclerostin): Sost<tm1Paz>/Sost<tm1Paz> PMID:18269310; Sost<tm1(KOMP)Vlcg>/Sost<tm1(KOMP)Vlcg> PMID:22886088
- Sqstm1 (sequestosome 1): Sqstm1<tm1Keta>/Sqstm1<tm1Keta> PMID:29555685
- Tars3 (threonyl-tRNA synthetase 3): Tars3<em1Smoc>/Tars3<em1Smoc> PMID:37059185
- Thra (thyroid hormone receptor alpha): Thra<tm1Syc>/Thra<+> PMID:24914936
- Tm4sf19 (transmembrane 4 L six family member 19): Tm4sf19<em1Sjkm>/Tm4sf19<em1Sjkm> PMID:38016540; Tm4sf19<em2Sjkm>/Tm4sf19<em2Sjkm> PMID:38016540
- Tmem64 (transmembrane protein 64): Tmem64<Gt(SYA242)Byg>/Tmem64<Gt(SYA242)Byg> PMID:23395171
- Tnfrsf11a (tumor necrosis factor receptor superfamily, member 11a, NFKB activator): Tnfrsf11a<tm1.1Sral>/Tnfrsf11a<tm1.1Sral> PMID:33724536; Tnfrsf11a<tm1.1Sral>/Tnfrsf11a<+> PMID:33724536
- Tnfsf11 (tumor necrosis factor (ligand) superfamily, member 11): Tnfsf11<tm1(TNFSF11)Kost>/Tnfsf11<tm1(TNFSF11)Kost> PMID:19016581; Tnfsf11<tles>/Tnfsf11<tles> PMID:22068587; Tnfsf11<tles>/Tnfsf11<tm1Pngr> PMID:22068587
- Tyrobp (TYRO protein tyrosine kinase binding protein): Tyrobp<tm1.1Viv>/Tyrobp<tm1.1Viv> PMID:15632019
- Zfp467 (zinc finger protein 467): Zfp467<tm1.1(KOMP)Vlcg>/Zfp467<tm1.1(KOMP)Vlcg> PMID:33359894

Identifier: MP:0010868
Parent terms: is a abnormal bone trabecula morphology
